MP:0000947 convulsive seizures
Mus musculus, Enrichr library MGI Mammalian Phenotype 2017

Set type: genes associated with a phenotype

Genes (43):
- Adam22 (a disintegrin and metallopeptidase domain 22)
- Adora2b (adenosine A2b receptor)
- Ank3 (ankyrin 3, epithelial)
- Atp1a3 (ATPase, Na+/K+ transporting, alpha 3 polypeptide)
- Braf (B-Raf proto-oncogene, serine/threonine kinase)
- Bsn (bassoon)
- Cacnb4 (calcium channel, voltage-dependent, beta 4 subunit)
- Dbnl (drebrin-like)
- Dnm1 (dynamin 1)
- Fam161a (family with sequence similarity 161, member A)
- Fmr1 (fragile X messenger ribonucleoprotein 1)
- Gng3 (guanine nucleotide binding protein (G protein), gamma 3)
- Grm7 (glutamate receptor, metabotropic 7)
- Hdac4 (histone deacetylase 4)
- Hexa (hexosaminidase A)
- Hprt1 (hypoxanthine phosphoribosyltransferase 1)
- Kcna1 (potassium voltage-gated channel, shaker-related subfamily, member 1)
- Kcnj11 (potassium inwardly rectifying channel, subfamily J, member 11)
- Klk14 (kallikrein related-peptidase 14)
- Loxl1 (lysyl oxidase-like 1)
- Macrod2 (mono-ADP ribosylhydrolase 2)
- Mag (myelin-associated glycoprotein)
- Myh1 (myosin, heavy polypeptide 1, skeletal muscle, adult)
- Myo3b (myosin IIIB)
- Cnp (2',3'-cyclic nucleotide 3' phosphodiesterase)
- Plcb1 (phospholipase C, beta 1)
- Mbp (myelin basic protein)
- Pmp22 (peripheral myelin protein 22)
- Rnd3 (Rho family GTPase 3)
- Rnf10 (ring finger protein 10)
- Scg5 (secretogranin V)
- Scn1a (sodium channel, voltage-gated, type I, alpha)
- Senp2 (SUMO/sentrin specific peptidase 2)
- Slc1a2 (solute carrier family 1 (glial high affinity glutamate transporter), member 2)
- Slc25a12 (solute carrier family 25 (mitochondrial carrier, Aralar), member 12)
- Slc9a1 (solute carrier family 9 (sodium/hydrogen exchanger), member 1)
- Snap25 (synaptosomal-associated protein 25)
- Syn1 (synapsin I)
- Syn2 (synapsin II)
- Synj1 (synaptojanin 1)
- Tal2 (T cell acute lymphocytic leukemia 2)
- Tppp (tubulin polymerization promoting protein)
- Usp18 (ubiquitin specific peptidase 18)
